# dopamine neurotransmitter receptor activity, coupled via Gs (GO:0001588)

Organism: Homo sapiens
Source: miEAA, GO Annotations indirect mature

microRNAs (3):
hsa-miR-382-5p hsa-miR-335-5p hsa-miR-504-5p
